Organism: Macaca mulatta
Source: Gene Ontology annotations
Aspect: biological process
Evidence codes: IEA electronic annotation

Genes annotated directly (1):
- ALPL (alkaline phosphatase, biomineralization associated): involved in, IEA

GO term: futile creatine cycle
The phosphorylation and dephosphorylation of creatine in a futile cycle, which dissipates the high energy charge of phosphocreatine as heat without performing any mechanical or chemical work. The futile creatine cycle takes place in thermogenic fat cells and is part of adaptive thermogenesis.
Identifier: GO:0140651
Parent terms: is a metabolic process; part of adaptive thermogenesis
